Organism: Homo sapiens
Source: Enrichr library MAGMA Drugs and Diseases
Set type: genes mapped to variants associated with a trait
Resource: https://github.com/nybell/drugsets/tree/main/DATA/GENESETS

Genes (12):
- TYK2 (tyrosine kinase 2)
- SH2B3 (SH2B adaptor protein 3)
- MPL (MPL proto-oncogene, thrombopoietin receptor)
- JAK2 (Janus kinase 2)
- IL7R (interleukin 7 receptor)
- CYP3A4 (cytochrome P450 family 3 subfamily A member 4)
- VHL (von Hippel-Lindau tumor suppressor)
- CSF3R (colony stimulating factor 3 receptor)
- CRLF2 (cytokine receptor like factor 2)
- JAK3 (Janus kinase 3)
- JAK1 (Janus kinase 1)
- PLAUR (plasminogen activator, urokinase receptor)

Set: Polycythemia Vera
